GO term: guanylate kinase-associated protein clustering
Species: Canis lupus familiaris
Database: Gene Ontology annotations
Description: The clustering process in which guanylate kinase-associated proteins (GKAPs) are localized to distinct domains in the cell membrane. GKAP facilitates assembly of the post synaptic density of neurons.
Identifier: GO:0097117
Synonyms: GKAP clustering
Parent terms: is a protein localization to membrane; part of postsynaptic membrane organization
Aspect: biological process
Evidence codes: IEA electronic annotation

Genes annotated directly (1):
- SHANK3 (SH3 and multiple ankyrin repeat domains 3): involved in, IEA
